Organism: Homo sapiens
Source: Harmonizome dataset DisGeNET Gene-Disease Associations
Set type: disease
Association: gene-disease associations curated from genetic association studies
Measurement: genetic association by data aggregation from genome-wide association and other genetic association studies

Genes (8):
- CXCR4 (C-X-C motif chemokine receptor 4)
- MMP9 (matrix metallopeptidase 9)
- HLA-DRB1 (major histocompatibility complex, class II, DR beta 1)
- AFG3L2 (AFG3 like matrix AAA peptidase subunit 2)
- SPINK1 (serine peptidase inhibitor Kazal type 1)
- MMP2 (matrix metallopeptidase 2)
- BTNL2 (butyrophilin like 2)
- TUBB6 (tubulin beta 6 class V)

Set: Parotitis
A parotid disease characterized by the inflammation of one or both parotid glands. (Human Disease Ontology, DOID_10301)
Link: https://www.disgenet.org/browser/0/1/0/C0030583
